Organism: Mus musculus
Source: Mouse Genome Informatics, Mammalian Phenotype annotations of single-gene genotypes

Genes whose perturbation gives this phenotype (6):
- Dlx5 (distal-less homeobox 5): Dlx5<tm1Jlr>/Dlx5<tm1Jlr> PMID:10433912; Dlx5<tm1Levi>/Dlx5<tm1Levi> PMID:10433909
- Fgf10 (fibroblast growth factor 10): Fgf10<tm1Wss>/Fgf10<tm1Wss> PMID:12761848
- Fgf3 (fibroblast growth factor 3): Fgf3<tm1Mrc>/Fgf3<tm1Mrc> PMID:17855431; Fgf3<tm1.1Sms>/Fgf3<tm1.1Sms> PMID:17855431
- Gbx2 (gastrulation brain homeobox 2): Gbx2<tm1.1Mrt>/Gbx2<tm1.1Mrt> PMID:15829521
- Hoxa1 (homeobox A1): Hoxa1<tm1Ipc>/Hoxa1<tm1Ipc> PMID:11528388
- Pv (pivoter): Pv/Pv<+>

Phenotype: absent superior semicircular canal
absence of the upper, superior segment of the long bony tube of the labyrinth that is involved in the sense of balance
Identifier: MP:0003165
Synonyms: absent anterior semicircular canal
Parent terms: is a abnormal superior semicircular canal morphology
